# Weibel-Palade body

Organism: Bos taurus
Source: Gene Ontology annotations
Aspect: cellular component
Evidence codes: IEA electronic annotation; ISS sequence or structural similarity

A large, elongated, rod-shaped secretory granule characteristic of vascular endothelial cells that contain a number of structurally and functionally distinct proteins, of which the best characterized are von Willebrand factor (VWF) and P-selectin. Weibel-Palade bodies are formed from the trans-Golgi network in a process that depends on VWF, which is densely packed in a highly organized manner, and on coat proteins that remain associated with the granules. Upon cell stimulation, regulated exocytosis releases the contained proteins to the cell surface, where they act in the recruitment of platelets and leukocytes and in inflammatory and vasoactive responses.

Genes annotated directly (2):
- UNC13D (unc-13 homolog D): located in, IEA
- VWF (von Willebrand factor): located in, IEA; ISS

Identifier: GO:0033093
Parent terms: is a clathrin-coated vesicle; is a secretory granule
